# Levomepromazine

Organism: Homo sapiens
Source: DSigDB
Evidence: approved drug, PubChem bioassay activity

Targets (3):
- DRD2 (dopamine receptor D2)
- DRD3 (dopamine receptor D3)
- DRD4 (dopamine receptor D4)
